Gene set: neural crest cell migration (GO:0001755)
Species: Danio rerio
Database: FishEnrichr library GO Biological Process 2018
Set type: genes annotated to a Gene Ontology biological process

Genes (50):
acvr2aa, acvr2ba, aldh1l1, arl6ip1, capzb, cdh2, chd7, col18a1a, colec11, dmxl2, erbb2, foxc1a, foxc1b, foxd3, foxi1, gdnfa, glrx2, hdac4, hmgcrb, nrg1, nrg2a, nusap1, ocrl, pak1, pard3ab,
pax3a, pdgfra, pdgfrb, rab11fip2, rax, rcc2, ret, sema3g, sema3ga, sema3gb, sema4ab, sema4ba, sema4bb, sema4c, sema4d, sema4e, sema5a, sema6bb, sema6cb, sema6d, si:ch211-113g11, si:ch211-129c21, si:dkey-49n23, tncb, zeb2b
